ZNF718 (zinc finger protein 718)
Homo sapiens, ChEA3 tissue library, hematopoietic

Content: genes co-expressed with the factor in samples of this tissue

Co-expressed genes (300):
USP9YP34, IGHV3-79, IGHV3-30-2, H1-7, RPL6P12, RP11-463C14.1, GS1-531I17.2, RP11-468N14.11, IGHV3-33-2, CRIPTOP7, TMEM200A, RP11-82O2.2, TTN, SLFN5, RP11-12A20.4, PSEN2, RP11-374M1.11, CNTF, UFSP2, CASP9, CTB-47B11.1, VSTM2A, LGMNP1, SERPINB12, MRRFP1,
RP11-325L12.5, CFAP90, CTD-2561J22.1, RP3-415N12.1, AIMP1P1, RP11-157L3.10, GDPD3, PARN, CHCHD2P8, TRBVB, HNRNPA1P11, ZNF454, USP17L23, ZNF320, RP11-488L18.6, SDR42E1P3, FTH1P16, LHCGR, RP11-973N13.5, CTD-2396E7.7, AC002486.2, SUPT20HL1, RP11-757O6.7, AC114755.3, SNRPCP16,
IGHVIV-44-1, TSPAN3, HSD17B12, RPS20P32, RP11-609L3.2, RP11-294C11.5, RP11-178C3.6, AC005822.1, RABEPKP1, PCDHB11, RP11-680E19.1, METTL2B, DHDDS, VWA1, KMT5B, PANX1, COX6A1P3, ALX4, PLIN1, AC104451.2, RP11-156P1.2, ADPRM, SYT11, C22orf39, GMEB1,
GOLGA6L6, PPP4R3B, EIF2S3, CPS1, ZNF529, SLC30A8, SNX4, MECOM, SENP8, RPL34P23, OSTCP8, SLC25A26, RP13-279N23.2, HCN1, BICD2, BCLAF1P1, RPS7P13, CEP70, ACOXL, NPTX2, RTN2, ADAM20, DYNLT1, MPV17L, RIN2,
AC022819.1, RP11-400K9.2, CTC-503J8.2, CHRNB4, RP1-283E3.4, DNMT3A, RP11-728K20.1, APOA1, KCTD13, FKRP, CLEC4A, FOXO1B, ZNF567, TBC1D3P2, NREP, SLC26A5, RABL2B, CCDC200, EEF1A1P11, RP11-638L3.4, MOGAT3, FOXJ2, HSPB1P2, HNRNPA1L3, CTD-2192J16.15,
ZNF528, CFAP300, SLC16A10, ACBD4, TVP23B, XYLT2, ZMYM6, BCLAF1P2, HNRNPA1P56, FEZ2, TRIQK, AKR1B1P2, UBE2Q2P16, HNRNPA1P43, IGSF1, BMERB1, OR7A17, GBP3, GGT6, RPL7AP3, RP11-355O1.7, SMURF2, RP11-583F2.1, AL513523.1, AL513523.2,
PTPN12, SGPP2, AGBL4, FBXW10, TLK1, AC083899.1, FRMPD1, KIAA1210, FOXI3, CACNB3, AC068491.3, PTCD3, ZFP37, SOX4, RP5-1068B5.1, SIX4, NMD3P1, SANBR, SMAD2, ADAM29, MST1R, RP11-10G12.1, TBC1D24, EEF1A1P14, ZNF879,
RPL13AP20, UPF3AP1, ISCA1P1, TVP23C, CFDP1, RPL23P11, TOB1, LHFPL5, RP11-64D22.1, RAC1P2, MYLK3, RP13-585F24.1, SCTR, NICN1, GRIN2B, HDAC8, GPX6, RPL26P37, RPL3P12, RPL7P23, EEF1A1P13, DTNA, NOXRED1, SPDYE18, RP11-831F12.4,
RP11-69L16.5, EEF1A1P9, ETNK2, BZW1, AC010153.3, LRRC74B, GBP6, MRE11, KIAA0513, PPIAP25, CNGB1, LAP3P2, AC104843.3, EEF1A1P19, CTD-2521M24.13, IMMP1L, USP49, ZNF33A, SACK1E, RP11-353N4.5, VPS9D1, TMEM213, ZNF684, PCDHGA8, SLC28A2,
RP11-248J23.5, ZNF835, PPP4R3A, DNAJC24, PSMG1, ZNF697, PDLIM2, SLC22A11, RPL7P6, RPS3AP26, RP11-368M16.8, SLC11A2, MAPT, CTD-3035D6.1, UBLCP1, RPL7P1, SLC13A1, LGI1, PIPSL, ALDH8A1, DDX25, PCDHGB8P, ZNF48, RPS3AP5, TMEM239,
CTC-451P13.1, CTNNA2, PIGR, CHRNA7, MOBP, KIAA0319, RPL23AP57, MORF4L1P1, F8A2, LRP2BP, FAM110C, ZNF205, RPS3AP6, RPL34P18, ASNSP4, AKR1D1, ATF4P4, RSU1P2, RP1-223H12.5, RP11-453N18.1, RPLP0P2, SLC7A14, SLC60A1, SYP, GALR1,
KCNK3, EVX2, SPACA6, IPO5P1, RNF41, SPTAN1, STON2, TERF1P3, RPL7P13, DSG3, OR7E96P, FRMPD2, DPF2, RP11-40C6.2, NPFFR1, RP11-543P15.1, KSR2, CEP126, PRR27, TMEM270, KIRREL3, DDX47, PRKN, MRPL16, VWA7
